# decreased histone deacetylase activity

Organism: Schizosaccharomyces pombe
Source: PomBase single-locus phenotype annotations

A molecular function phenotype in which the observed rate of histone deacetylase activity is decreased.

Genes whose perturbation gives this phenotype (3):
- hos2 (class 1 histone deacetylase Hos2): hos2delta (deletion, Enzyme assay data) PMID:9781677
- clr3 (class 2 histone deacetylase Clr3): clr3-735 (amino_acid_mutation, Not assayed or wild type, reporter gene assay) PMID:17289569
- pst2 (Clr6 histone deacetylase complex subunit Pst2): pst2-delta371-386 (partial_amino_acid_deletion, Not assayed or wild type, Enzyme assay data) PMID:37459529

Identifier: FYPO:0003704
Synonyms: reduced histone deacetylase activity
Parent terms: is a decreased catalytic activity; is a abnormal histone deacetylase activity
